GO term: guanine phosphoribosyltransferase activity
Species: Candida parapsilosis CDC317
Database: Gene Ontology annotations
Description: Catalysis of the reaction: GMP + diphosphate = guanine + 5-phospho-alpha-D-ribose 1-diphosphate.
Identifier: GO:0052657
Parent terms: is a purine phosphoribosyltransferase activity
Aspect: molecular function
Evidence codes: IEA electronic annotation

Genes annotated directly (1):
- HPT1 (hypoxanthine phosphoribosyltransferase): enables, IEA
